Gene list: MP_DILATED_HEART_LEFT_ATRIUM
Species: Mus musculus
Database: MSigDB 2026.2.Mm, Mammalian Phenotype Ontology
Description: the luminal space of the left upper chamber of the heart is increased in volume or area, usually with an increase in contained fluid
Exact source: MP:0004063

Members (5):
Mybpc3, Nebl, Nkx2-5, Speg, Tbx20
